Phenotype: Elevated left ventricular end-diastolic diameter
Species: Homo sapiens
Database: Human Phenotype Ontology gene annotations
Description: The LV end-diastolic internal diameter was measured from two-dimensional (2D) images in the parasternal long-axis view, timed with mitral valve closure at the level of the mitral valve chordae.
Identifier: HP:0034307
Parent terms: is a Abnormal left ventricular function

Genes with this phenotype in their diseases (5):
- RRAGD (Ras related GTP binding D): hypomagnesemia 7, renal, with or without dilated cardiomyopathy (OMIM:620152, 5/6)
- NEXN (nexilin F-actin binding protein): autosomal recessive dilated cardiomyopathy 2M (OMIM:621261, 1/1)
- NRAP (nebulin related anchoring protein): dilated cardiomopathy 2N (OMIM:621595, 4/4)
- C10orf71 (chromosome 10 open reading frame 71): dilated cardiomyopathy 10Q (OMIM:621251, 5/5)
- NPPA (natriuretic peptide A): atrial fibrillation, familial, 6 (OMIM:612201, 5/11)
